Organism: Homo sapiens
Source: Human Protein Atlas

Genes (67):
- AMTN (amelotin): (region enhanced, 1.4 nTPM)
- BCL11B (BCL11 transcription factor B): (group enriched, 13.2 nTPM)
- CAMK2A (calcium/calmodulin dependent protein kinase II alpha): (group enriched, 633.5 nTPM)
- CCL3 (C-C motif chemokine ligand 3): (group enriched, 2.7 nTPM)
- CHGA (chromogranin A): (group enriched, 400.2 nTPM)
- CHIT1 (chitinase 1): (region enhanced, 4.5 nTPM)
- CHRM1 (cholinergic receptor muscarinic 1): (group enriched, 36.2 nTPM)
- CLPSL1 (colipase like 1): (group enriched, 1.5 nTPM)
- COL3A1 (collagen type III alpha 1 chain): (group enriched, 8.8 nTPM)
- CRACDL (CRACD like): (group enriched, 55.9 nTPM)
- DDN (dendrin): (group enriched, 160.6 nTPM)
- DMRTA2 (DMRT like family A2): (region enhanced, 5.4 nTPM)
- DNAJC5B (DnaJ heat shock protein family (Hsp40) member C5 beta): (region enhanced, 1.2 nTPM)
- EMX1 (empty spiracles homeobox 1): (group enriched, 31.1 nTPM)
- ENSG00000251012: (region enhanced, 1.6 nTPM)
- ENSG00000273047: (region enhanced, 1.1 nTPM)
- ENSG00000282218: (group enriched, 1.2 nTPM)
- EPHB6 (EPH receptor B6): (group enriched, 83.2 nTPM)
- FSCB (fibrous sheath CABYR binding protein): (group enriched, 1.1 nTPM)
- GARIN4 (golgi associated RAB2 interactor family member 4): (region enriched, 1.0 nTPM)
- HOXA1 (homeobox A1): (group enriched, 1.6 nTPM)
- HOXA2 (homeobox A2): (group enriched, 8.9 nTPM)
- HOXA3 (homeobox A3): (group enriched, 14.6 nTPM)
- HOXA4 (homeobox A4): (group enriched, 29.7 nTPM)
- HOXA5 (homeobox A5): (group enriched, 35.3 nTPM)
- HOXA6 (homeobox A6): (group enriched, 12.6 nTPM)
- HOXA7 (homeobox A7): (group enriched, 10.9 nTPM)
- HOXB2 (homeobox B2): (group enriched, 21.7 nTPM)
- HOXB3 (homeobox B3): (group enriched, 29.0 nTPM)
- HOXB4 (homeobox B4): (group enriched, 12.3 nTPM)
- HOXB6 (homeobox B6): (group enriched, 14.3 nTPM)
- HOXB7 (homeobox B7): (group enriched, 15.6 nTPM)
- HOXB9 (homeobox B9): (group enriched, 1.6 nTPM)
- HOXC5 (homeobox C5): (group enriched, 2.5 nTPM)
- HOXC6 (homeobox C6): (group enriched, 3.3 nTPM)
- HOXD3 (homeobox D3): (group enriched, 9.8 nTPM)
- HOXD4 (homeobox D4): (group enriched, 15.6 nTPM)
- HOXD8 (homeobox D8): (group enriched, 12.0 nTPM)
- HOXD9 (homeobox D9): (group enriched, 1.6 nTPM)
- ICAM5 (intercellular adhesion molecule 5): (group enriched, 37.1 nTPM)
- IGHV3-21 (immunoglobulin heavy variable 3-21): (region enhanced, 1.5 nTPM)
- IGHV4-34 (immunoglobulin heavy variable 4-34): (region enhanced, 2.5 nTPM)
- IGHV7-4-1 (immunoglobulin heavy variable 7-4-1): (region enhanced, 1.1 nTPM)
- IGLV10-54 (immunoglobulin lambda variable 10-54): (group enriched, 1.0 nTPM)
- IGLV8-61 (immunoglobulin lambda variable 8-61): (group enriched, 1.6 nTPM)
- KCNH3 (potassium voltage-gated channel subfamily H member 3): (group enriched, 63.2 nTPM)
- LHX2 (LIM homeobox 2): (group enriched, 55.7 nTPM)
- MSX2 (msh homeobox 2): (group enriched, 10.4 nTPM)
- MYO1A (myosin IA): (region enhanced, 16.9 nTPM)
- NEUROD6 (neuronal differentiation 6): (group enriched, 13.0 nTPM)
- NGEF (neuronal guanine nucleotide exchange factor): (group enriched, 165.9 nTPM)
- NPBWR2 (neuropeptides B and W receptor 2): (group enriched, 2.9 nTPM)
- OR14I1 (olfactory receptor family 14 subfamily I member 1): (group enriched, 4.1 nTPM)
- OR5AK3P (olfactory receptor family 5 subfamily AK member 3 pseudogene): (region enhanced, 1.7 nTPM)
- PCP2 (Purkinje cell protein 2): (group enriched, 36.6 nTPM)
- PRDM13 (PR/SET domain 13): (group enriched, 1.6 nTPM)
- PRPH (peripherin): (group enriched, 29.5 nTPM)
- RAX (retina and anterior neural fold homeobox): (region enhanced, 2.9 nTPM)
- RTN4RL2 (reticulon 4 receptor like 2): (group enriched, 49.6 nTPM)
- RXFP1 (relaxin family peptide receptor 1): (group enriched, 10.3 nTPM)
- SBSPON (somatomedin B and thrombospondin type 1 domain containing): (region enhanced, 36.2 nTPM)
- TACSTD2 (tumor associated calcium signal transducer 2): (group enriched, 1.1 nTPM)
- TAF11L10 (TATA-box binding protein associated factor 11 like 10): (group enriched, 1.7 nTPM)
- TAF11L5 (TATA-box binding protein associated factor 11 like 5): (group enriched, 1.7 nTPM)
- TESPA1 (thymocyte expressed, positive selection associated 1): (group enriched, 72.7 nTPM)
- TNNT2 (troponin T2, cardiac type): (group enriched, 8.8 nTPM)
- UTS2 (urotensin 2): (group enriched, 50.5 nTPM)

Gene class: Elevated expression in white matter (brain region)
